Organism: Macaca mulatta
Source: Gene Ontology annotations
Aspect: biological process
Evidence codes: IEA electronic annotation

Genes annotated directly (1):
- SPI1 (Spi-1 proto-oncogene): involved in, IEA

GO term: pro-T cell differentiation
The process in which a precursor cell type acquires the specialized features of a pro-T cell. Pro-T cells are the earliest stage of the T cell lineage but are not fully committed.
Identifier: GO:0002572
Synonyms: pro-T lymphocyte differentiation
Parent terms: is a lymphoid progenitor cell differentiation; part of T cell differentiation
